GO term: peptidyl-lysine demalonylation
Species: Danio rerio
Database: Gene Ontology annotations
Description: The process of removing a malonyl group (CO-CH2-CO) from an malonylated lysine residue in a peptide or protein.
Identifier: GO:0036047
Parent terms: is a peptidyl-lysine modification; is a protein demalonylation
Aspect: biological process
Evidence codes: ISS sequence or structural similarity

Genes annotated directly (1):
- sirt5 (sirtuin 5): involved in, ISS
